Organism: Sus scrofa
Source: Gene Ontology annotations
Aspect: molecular function
Evidence codes: IBA biological aspect of ancestor; ISS sequence or structural similarity

Genes annotated directly (1):
- TMEM86B (transmembrane protein 86B): enables, ISS; IBA

GO term: D-lysine 5,6-aminomutase activity
Catalysis of the reaction: D-lysine = (2R,5S)-2,5-diaminohexanoate and (3S)-3,6-diaminohexanoate = (3S,5S)-3,5-diaminohexanoate.
Identifier: GO:0047826
Parent terms: is a intramolecular aminotransferase activity
